normal histone H3-K9 trimethylation at silent mating-type cassette during vegetative growth
Schizosaccharomyces pombe, PomBase single-locus phenotype annotations

A cellular process phenotype observed in the vegetative growth phase of the life cycle in which the trimethylation of lysine at position 9 of histone H3 in silent mating-type cassettes is normal (i.e. indistinguishable from wild type).

Identifier: FYPO:0008364
Parent terms: is a normal histone H3-K9 methylation during vegetative growth

Genes whose perturbation gives this phenotype (3):
- ago1 (argonaute): ago1delta (deletion, Chromatin immunoprecipitation experiment) PMID:31883795
- raf1 (CLRC ubiquitin ligase complex WD repeat subunit Raf1/Dos1): raf1+ (wild_type, Overexpression, Chromatin immunoprecipitation experiment) PMID:41786738; raf1-R576H (amino_acid_mutation, Overexpression, Chromatin immunoprecipitation experiment) PMID:41501458
- shf1 (histone H2B-K119 ubiquitin ligase complex (HULC) subunit Shf1): shf1delta (deletion, Chromatin immunoprecipitation experiment) PMID:35908934
